L-fucose metabolic process
Gallus gallus, Gene Ontology annotations

The chemical reactions and pathways involving L-fucose, 6-deoxy-L-galactose, a sugar that occurs in fucans, a class of polysaccharides in seaweeds, especially Fucus species, and in the cell wall matrix of higher plants.

Identifier: GO:0042354
Synonyms: L-fucose metabolism
Parent terms: is a fucose metabolic process
Aspect: biological process
Evidence codes: IEA electronic annotation

Genes annotated directly (1):
- FPGT (fucose-1-phosphate guanylyltransferase): involved in, IEA
